# ABara

Organism: Caenorhabditis elegans
Source: WormBase anatomy annotations

embryonic cell

Genes expressed here (17):
- mrg-1 (Mortality factor related protein 1): WBPaper00028985
- sdz-4 (F-box domain-containing protein): WBPaper00024645
- hcp-3 (Histone H3-like centromeric protein hcp-3): uncertain, WBPaper00005281
- sdz-33 (F-box associated domain-containing protein sdz-33): WBPaper00024645
- cnd-1 (Neurogenic differentiation factor 1): uncertain, WBPaper00004409
- nhr-2 (Nuclear hormone receptor family member nhr-2): WBPaper00002779
- plp-1 (Transcriptional activator plp-1): WBPaper00032400
- sdz-36 (SKN-1 Dependent Zygotic transcript): WBPaper00024645
- ceh-13 (Homeobox protein ceh-13): WBPaper00005094
- mom-2 (Protein mom-2): WBPaper00050597
- sun-1 (Sun domain-containing protein 1): WBPaper00006526
- glp-1 (glp-1/Notch intracellular domain): WBPaper00001941
- scc-1 (Sister chromatid cohesion protein 1): WBPaper00005937
- wee-1.1 (Membrane-associated tyrosine- and threonine-specific cdc2-inhibitory kinase wee-1.1): WBPaper00003510; WBPaper00045713
- inx-3 (Innexin-3): WBPaper00005835
- mes-3 (Polycomb protein mes-3): WBPaper00005019
- ngn-1 (Helix-loop-helix protein ngn-1): WBPaper00059537

Identifier: WBbt:0006162
Parent terms: is a embryonic cell
